# TC-32

Organism: Homo sapiens
Source: Enrichr library DepMap CRISPR GeneDependency CellLines 2023
Set type: genes whose CRISPR knockout reduces the fitness of a cancer cell line
Resource: https://depmap.org/

Genes (423):
POGZ, BRI3, PRRC2A, OTUB1, METTL15, ENKD1, AKTIP, HIGD2A, NDUFB4, SLC3A2, RRAGA, SLC4A7, GOLGA6B, TRIM17, ZNF486, SLC20A1, NTAN1, ZNF417, H2BC3, CCDC137, MRE11, CRYGD, TRIM61, EXO1, UQCRB,
PPP2R5C, STAG1, QRICH1, TDP2, LEMD3, IRS2, MAP3K20, NRN1, OR7G2, ARSA, UMPS, MDM2, CEACAM6, PIGS, PDCL, GGTLC1, OR2T2, FGFBP3, NUP35, PAQR6, ID2, NFKBIE, AIFM1, ETV6, SNAP29,
DAP, RGP1, RPS6KC1, HIKESHI, MICOS13, H2AC25, TAF13, ASPM, SREK1, LST1, IGF2BP1, ZNF322, ATP5MC2, TADA3, TUBA3C, HCFC1R1, OLA1, CDC25A, MT1X, ZFHX4, STEAP2, MED15, OR6C6, AKIRIN1, KRTAP10-1,
PUM3, CTRB2, SPTSSA, MED7, RNF216, UNC50, MRPS15, LIG4, H2AC7, KHDC1L, GABPB2, JKAMP, SERINC4, LYSET, WDR89, NDUFA6, WASHC3, GPX8, VPS35L, COX6C, ELOA, IDH3A, RAB6A, ZNF205, NXT1,
MRPL54, TREML2, MBNL1, TBC1D28, E2F3, LYRM2, H3C3, CCP110, NSMCE4A, MCMBP, EED, CSK, HOMER3, YTHDF2, EEFSEC, RALA, YEATS2, PPP1CC, SERF2, PIGH, SEPHS2, TXNRD1, UBE2E3, HDHD5, NT5C3A,
NONO, PTK2, RSAD1, MIOS, SMS, SOX6, ELOVL1, FH, SEPSECS, COG2, TLCD1, UBE2K, RAB10, ADCY3, DSTN, MEN1, SPMAP1, COG6, KNTC1, AP3S1, CAD, ZFC3H1, SINHCAF, MRPS18B, SETDB1,
RCC1L, UCHL5, TMEM167A, ASCL5, AK2, OR2L5, C1orf56, C9orf78, UBE2Z, H3C4, CHD8, SRSF5, CPAMD8, COX5B, OR4K1, TRIM8, XAGE3, PSPC1, H2AC8, TADA2A, HAPSTR1, GGNBP2, HDAC8, PCM1, PPM1G,
RDM1, SOWAHC, TEFM, PPM1D, SETD2, KRAS, UAP1, EP300, STIP1, KPNA2, PARN, JMJD6, ZRANB2, DDA1, MAPK14, PSAT1, DPY30, NSMCE2, TOMM7, NUDT16L1, OR1E2, SUPT20H, PPIH, ZNF695, REST,
PAPPA, REV3L, HOXC10, LIG1, MKRN1, GOLGA6D, MYB, CTNND1, XRCC2, PTMS, UQCC3, ABHD11, CDIN1, ZACN, ZBED11, ADH5, TADA1, DUSP22, BARHL2, NFATC2IP, KBTBD2, MRPL58, GNL1, TRIM9, COASY,
HSD17B11, WDR76, UGP2, FRG2C, EPOP, FLI1, KRTAP10-9, TRAM1L1, USP1, SLC25A28, TAF6L, NDE1, TUBD1, TSACC, H2BC10, LTAP1, SH3BP5L, FOXO3, RIMKLB, CLMP, MRPL17, TCERG1, BPNT1, OR4C46, ATP1B3,
TBL1XR1, NIPAL2, PFAS, EIF4EBP2, CBX5, MT1HL1, FDX1, CEP170, LLPH, UXS1, DROSHA, RNF168, FPGS, RFC1, RHOF, CEPT1, EEF1D, KIF2C, VMA21, SUGP2, ELOF1, NDUFAF4, BTBD9, DUXA, POLQ,
TUBG2, PRDX2, CENPF, FBLIM1, STK3, ZNF706, XYLT2, FANCF, DPPA2, ZEB2, DEPDC1, MRPL50, PTBP1, POT1, RPUSD3, TLK1, NBPF3, ARPC2, TKT, RMND5A, TEN1, FBXL6, ATAD2, CA5A, IGF2BP2,
IGF1R, PHF23, LSM12, LPGAT1, H1-2, KIAA1143, EEF1AKMT2, PTTG1, CCNC, CIRSR, PCDHGC3, H1-4, CACYBP, CMC1, ZNF174, CSH2, C17orf58, SLC19A3, STAT5A, EIF4H, MIX23, GJC1, C16orf86, RAP2A, WARS2,
MORF4L1, ANAPC13, ATP23, SLC25A26, RGS2, DEFB129, KMT2A, LSM14A, IL18, RBM10, ZNF143, H3C1, KPNA6, DNAJA1, SPIC, ZMYND8, BAZ1B, FURIN, SLC39A10, VPS54, SDHAF2, ARPP19, SUZ12, ADSS2, HJV,
XRCC1, TWF1, KCNJ9, ZFAND5, PRPF39, GNG5, NASP, CUL2, MZT2A, ATP5MC1, MUC20, MARCHF9, NDUFA2, PDS5A, NIPBL, BTAF1, DRAP1, NAV1, UBE2H, STN1, COXFA4, ZBTB12, ZGRF1, VTI1B, DNAJB12,
ATIC, SSBP1, MICOS10, OVCA2, HLA-C, BMPR1A, CAST, EIF3L, RHBDF1, MARCHF5, ABRAXAS1, IMPDH2, SMIM3, GNG10, UBE4B, RANBP1, TPRKB, NDUFS3, ACKR4, MED13L, LRP1B, GNAQ, ARHGEF5, CCDC74B, CTAGE9,
PIGO, TM2D2, NFE2L3, ERAL1, BRK1, SGK1, GCSH, DPH6, ZNF91, SLC25A38, RUNX2, UBR5, ESCO2, AHCYL1, TSC22D2, ASH1L, LAMTOR4, SLC25A5, MT2A, LIG3, MRPS28, UQCRQ, OR10H2
